Transcription factor: dpy-26 (Condensin complex subunit dpy-26)
Species: Caenorhabditis elegans
Database: TFLink, small- and large-scale evidence

Targets (326):
sod-3, W01C8.5, gly-13, tasp-1, twf-2, ceh-39, mrp-4, egl-13, fbxa-190, tmbi-4, unc-115, sur-7, his-2, sma-5, bcat-1, his-1, pck-2, cJTB-like, ncs-4, epn-1, cyn-8, epg-7, sym-1, abl-1, nipi-3,
dlg-1, cutl-21, act-4, ivns-1, pag-3, inx-1, trap-2, fipr-21, hil-3, lpr-3, nas-10, gap-2, ptr-24, rgs-6, taf-3, suca-1, gcy-33, sid-5, lev-9, rgs-2, nkb-3, uggt-1, lrx-1, got-2.2, ptrn-1,
ucr-2.2, lnp-1, gpx-5, rga-8, cox-5B, nspc-17, lin-14, chup-1, dyc-1, ent-2, metl-9, snrp-40.1, set-30, ugt-50, fkh-2, idh-2, vang-1, sre-23, daf-12, igcm-4, tag-52, ile-2, frpr-7, spc-1, pix-1,
kin-20, algn-5, dhhc-10, wrt-3, cal-5, mrck-1, dhs-25, adm-4, gob-1, attf-2, sym-3, cest-16, rund-1, sec-16A.2, got-1.2, xol-1, mai-1, cdk-11.2, pek-1, trpp-9, ins-39, hst-6, epc-1, sor-3, gly-12,
apy-1, kin-29, sad-1, alg-1, sec-15, elt-2, efhc-1, vwa-8, sdn-1, dnj-7, hyl-2, ceh-93, larp-1, mek-1, attf-5, rme-4, ppk-3, ztf-13, akt-2, sem-5, lmp-1, memb-1, dhs-8, bet-2, mob-2,
vha-15, pcrg-1, nhr-40, atf-6, vps-45, cdk-4, sdc-2, his-24, smcl-1, dhhc-14, lst-2, ife-4, lgc-21, iff-2, grk-1, aat-3, sym-4, ags-3, twk-5, phf-34, rab-14, taf-4, sdha-1, tap-1, git-1,
pccb-1, mlc-1, alh-13, acl-12, dpy-23, rgs-9, pfn-2, dhhc-9, apm-3, nas-39, ife-2, sdc-1, nlf-1, eat-20, mnm-2, sto-1, syx-2, zfp-3, hmg-1.1, jkk-1, mrp-5, cnnm-2, nrde-3, nhr-32, ajm-1,
mig-13, plrg-1, spat-3, coel-1, apa-2, drap-1, lim-6, gfi-3, nrde-2, ttr-6, rps-19, dim-1, aakg-4, fbxa-141, hsp-3, set-6, jtr-1, aak-2, pqn-36, zipt-7.2, bra-1, tatn-1, pgp-14, col-166, cdh-9,
mom-1, hpl-1, ref-2, coh-1, cest-26, piki-1, rpl-11.2, mrp-2, ift-81, slc-17.1, cebp-1, atf-4, ucr-2.1, mboa-7, gln-1, rab-6.2, hsr-9, wip-1, lsd-1, nfya-1, dhhc-1, chtl-1, nhr-35, myrf-2, puf-9,
ekl-5, daf-3, fbxb-58, spcs-3, mksr-1, asp-4, lbp-1, pqn-59, inx-3, vha-12, peb-1, let-2, chst-1, sms-2, mig-15, nhr-255, lsy-2, sec-22, rpl-3, eor-2, mtm-5, stau-1, ergi-3, cbp-1, spe-48,
fbxa-120, sax-1, selt-1.1, his-48, tsp-14, egg-5, adm-2, nhr-48, mct-6, aco-1, ain-1, dhs-27, rgs-7, dnj-14, mig-2, miz-1, col-185, rbc-1, hsp-25, mdt-1.2, dpy-22, acs-22, gcc-1, asb-2, zip-2,
crb-1, utx-1, sel-12, skr-21, fah-1, tbb-4, tmem-218, tsp-21, aagr-4, serp-1.1, rig-3, sox-2, fubl-3, atad-3, paf-2, rpl-35, pcdr-1, inx-2, ftt-2, mrps-28, snx-1, tos-1, hpk-1, sucl-1, pab-2,
gst-27, syd-2, unc-58, nucb-1, rbg-1, mbk-1, egl-30, hlh-13, hlb-1, his-3, tag-294, rei-2, ipla-2, tag-275, mrp-3, glit-1, vit-2, plp-2, eef-1A.1, lgl-1, lin-15B, sru-48, mdl-1, inx, lgc-47,
ncam-1
